Disease: MYH9-related syndromic thrombocytopenia
Species: Homo sapiens
Database: Orphanet rare diseases and associated genes
Description: MYH9-related disease (MYH9-RD) is an inherited giant platelet disorder with a complex phenotype characterized by congenital thrombocytopenia and possible subsequent manifestations of sensorineural hearing loss, presenile cataracts, elevation of liver enzymes, and/or progressive nephropathy often leading to end-stage renal disease (ESRD). Epstein syndrome, Fechtner syndrome, May-Hegglin anomaly and Sebastian syndrome, previously described as distinct disorders, represent some of the different clinical presentations of MYH9-RD.
Identifier: ORPHA:182050
Parent terms: is a Rare syndromic genetic deafness; is a Disorder with multisystemic involvement and glomerulopathy; is a Syndromic constitutional thrombocytopenia

Associated genes (1):
- MYH9 (myosin heavy chain 9): disease-causing germline mutation(s)
